Phenotype: myocardium necrosis
Species: Mus musculus
Database: Mouse Genome Informatics, Mammalian Phenotype annotations of single-gene genotypes
Description: morphological changes resulting from pathological death of myocardial tissue; usually due to irreversible damage
Identifier: MP:0006085
Synonyms: myocardial necrosis; necrotic myocardium
Parent terms: is a abnormal myocardium layer morphology; is a cardiac muscle necrosis

Genes whose perturbation gives this phenotype (21):
- Sgcg (sarcoglycan, gamma (dystrophin-associated glycoprotein)): Sgcg<tm1Oza>/Sgcg<tm1Oza> PMID:12609501
- Xbp1 (X-box binding protein 1): Xbp1<tm1Nogu>/Xbp1<tm1Nogu> PMID:10425189
- Tgfb1 (transforming growth factor, beta 1): Tgfb1<tm1Doe>/Tgfb1<tm1Doe> PMID:1436033
- Myh6 (myosin, heavy polypeptide 6, cardiac muscle, alpha): Myh6<tm1Jse>/Myh6<tm1Jse> PMID:9884344
- Lmna (lamin A): Lmna<tm1Gbon>/Lmna<tm1Gbon> PMID:15548545
- Sgcd (sarcoglycan, delta (dystrophin-associated glycoprotein)): Sgcd<tm1Kcam>/Sgcd<tm1Kcam> PMID:10481911
- Sod1 (superoxide dismutase 1, soluble): Sod1<tm1Dkd>/Sod1<tm1Dkd> PMID:10679476
- Des (desmin): Des<tm1Cba>/Des<tm1Cba> PMID:8626040
- Ppp1r13l (protein phosphatase 1, regulatory subunit 13 like): Ppp1r13l<wa3>/Ppp1r13l<wa3> PMID:15661756
- Sgcb (sarcoglycan, beta (dystrophin-associated glycoprotein)): Sgcb<tm1Kcam>/Sgcb<tm1Kcam> PMID:10678176
- Npr1 (natriuretic peptide receptor 1): Npr1<tm1Mae>/Npr1<tm1Mae> PMID:9405681
- Mrtfa (myocardin related transcription factor A): Mrtfa<tm1Swm>/Mrtfa<tm1Swm> PMID:16847333
- Dmd (dystrophin, muscular dystrophy): Dmd<mdx>/Dmd<mdx> PMID:2967442
- Hmox1 (heme oxygenase 1): Hmox1<tm1Mlee>/Hmox1<tm1Mlee> PMID:10207174; Hmox1<tm1Ysh>/Hmox1<+> PMID:11273999
- Sod2 (superoxide dismutase 2, mitochondrial): Sod2<tm1(tetO-Sod2)Evbo>/Sod2<+> PMID:19293248
- Slc2a4 (solute carrier family 2 (facilitated glucose transporter), member 4): Slc2a4<tm1Mch>/Slc2a4<+> PMID:9334720
- Commd9 (COMM domain containing 9): Commd9<Gt(AQ0362)Wtsi>/Commd9<Gt(AQ0362)Wtsi> PMID:26553930
- Spta1 (spectrin alpha, erythrocytic 1): Spta1<sph>/Spta1<sph> PMID:9373273
- Med30 (mediator complex subunit 30): Med30<m1Btlr>/Med30<m1Btlr>
- Ighmbp2 (immunoglobulin mu DNA binding protein 2): Ighmbp2<nmd-2J>/Ighmbp2<nmd-2J> PMID:15069027
- Ppara (peroxisome proliferator activated receptor alpha): Ppara<tm1Gonz>/Ppara<tm1Gonz> PMID:10801788
